# positive regulation of blood vessel endothelial cell proliferation involved in sprouting angiogenesis (GO:1903589)

Organism: Homo sapiens
Source: miEAA, GO Annotations indirect mature

microRNAs (269):
hsa-miR-6719-3p, hsa-miR-503-5p, hsa-miR-147a, hsa-miR-744-5p, hsa-miR-4691-5p, hsa-miR-17-5p, hsa-miR-6749-3p, hsa-miR-29a-3p, hsa-miR-873-5p, hsa-miR-1302, hsa-miR-887-5p, hsa-miR-128-3p, hsa-miR-6759-5p, hsa-miR-3612, hsa-miR-527, hsa-miR-576-5p, hsa-miR-181a-5p, hsa-miR-374a-5p, hsa-miR-122-5p, hsa-miR-101-3p, hsa-miR-195-5p, hsa-miR-3200-5p, hsa-miR-200b-3p, hsa-miR-16-1-3p, hsa-miR-4710,
hsa-miR-497-5p, hsa-miR-205-3p, hsa-miR-20b-5p, hsa-miR-1-5p, hsa-miR-145-5p, hsa-miR-199a-5p, hsa-miR-30a-3p, hsa-miR-5692b, hsa-miR-525-5p, hsa-miR-369-3p, hsa-miR-106b-5p, hsa-miR-126-5p, hsa-miR-5688, hsa-miR-6856-5p, hsa-miR-3135b, hsa-miR-133a-3p, hsa-miR-4735-5p, hsa-miR-4516, hsa-miR-548aw, hsa-miR-4443, hsa-miR-6506-5p, hsa-miR-200c-3p, hsa-miR-26b-5p, hsa-miR-134-5p, hsa-miR-557,
hsa-miR-6804-5p, hsa-miR-4682, hsa-miR-4719, hsa-miR-141-5p, hsa-miR-6792-3p, hsa-miR-582-5p, hsa-miR-671-5p, hsa-miR-181c-3p, hsa-miR-623, hsa-miR-204-5p, hsa-miR-1253, hsa-miR-4263, hsa-miR-4434, hsa-miR-5197-3p, hsa-miR-378a-3p, hsa-miR-6769b-5p, hsa-miR-4740-3p, hsa-miR-6793-5p, hsa-miR-520g-3p, hsa-miR-3662, hsa-miR-4755-5p, hsa-miR-6504-3p, hsa-miR-603, hsa-miR-4786-3p, hsa-miR-3122,
hsa-miR-1207-3p, hsa-miR-5196-5p, hsa-miR-7845-5p, hsa-miR-30d-3p, hsa-miR-329-3p, hsa-miR-718, hsa-miR-4747-5p, hsa-miR-3680-3p, hsa-miR-924, hsa-miR-3150b-3p, hsa-miR-95-5p, hsa-miR-451b, hsa-miR-6756-5p, hsa-miR-106a-5p, hsa-miR-574-5p, hsa-miR-3180-5p, hsa-miR-5682, hsa-let-7b-5p, hsa-miR-125a-3p, hsa-miR-660-3p, hsa-miR-6854-5p, hsa-miR-450a-1-3p, hsa-miR-6838-5p, hsa-miR-5089-5p, hsa-miR-16-5p,
hsa-miR-361-5p, hsa-miR-3065-3p, hsa-miR-4789-5p, hsa-miR-520a-5p, hsa-miR-3614-3p, hsa-miR-3163, hsa-miR-4492, hsa-miR-4455, hsa-miR-501-5p, hsa-miR-29b-3p, hsa-miR-206, hsa-miR-3660, hsa-miR-299-3p, hsa-miR-15b-5p, hsa-miR-297, hsa-miR-2392, hsa-miR-3126-5p, hsa-miR-8069, hsa-miR-6745, hsa-miR-5590-5p, hsa-miR-5008-5p, hsa-miR-144-3p, hsa-miR-511-3p, hsa-miR-6867-5p, hsa-miR-6873-5p,
hsa-miR-4446-5p, hsa-miR-125a-5p, hsa-miR-5001-5p, hsa-miR-6734-3p, hsa-miR-155-5p, hsa-miR-942-3p, hsa-miR-218-5p, hsa-miR-10b-5p, hsa-miR-3646, hsa-miR-762, hsa-miR-107, hsa-miR-3924, hsa-miR-6769a-5p, hsa-miR-4653-5p, hsa-miR-520h, hsa-miR-4524a-5p, hsa-miR-1250-3p, hsa-miR-302d-3p, hsa-miR-186-5p, hsa-miR-362-3p, hsa-miR-567, hsa-miR-6748-5p, hsa-miR-4775, hsa-miR-140-5p, hsa-miR-4483,
hsa-miR-3921, hsa-miR-1322, hsa-miR-6513-5p, hsa-miR-627-5p, hsa-miR-3652, hsa-miR-619-5p, hsa-miR-199a-3p, hsa-miR-3681-3p, hsa-miR-8485, hsa-miR-423-3p, hsa-miR-670-5p, hsa-miR-5692a, hsa-miR-1-3p, hsa-miR-3934-3p, hsa-miR-6875-5p, hsa-miR-330-3p, hsa-miR-6804-3p, hsa-miR-205-5p, hsa-miR-6882-5p, hsa-miR-363-5p, hsa-miR-3664-3p, hsa-miR-6818-5p, hsa-miR-7977, hsa-miR-223-5p, hsa-miR-6511b-5p,
hsa-miR-6807-5p, hsa-miR-124-3p, hsa-miR-101-5p, hsa-miR-9-5p, hsa-miR-5006-3p, hsa-miR-148b-3p, hsa-miR-34a-5p, hsa-miR-3152-3p, hsa-miR-6775-3p, hsa-miR-211-5p, hsa-miR-598-5p, hsa-miR-153-5p, hsa-miR-15a-5p, hsa-miR-103a-3p, hsa-miR-5692c, hsa-miR-6730-3p, hsa-miR-6871-3p, hsa-miR-150-5p, hsa-miR-374b-3p, hsa-miR-93-5p, hsa-miR-6716-5p, hsa-miR-296-5p, hsa-miR-34b-3p, hsa-miR-21-5p, hsa-miR-6870-3p,
hsa-miR-149-5p, hsa-miR-4446-3p, hsa-miR-3941, hsa-miR-504-5p, hsa-miR-320a-3p, hsa-miR-20a-5p, hsa-miR-4648, hsa-miR-1272, hsa-miR-4430, hsa-miR-7976, hsa-miR-495-3p, hsa-miR-6811-5p, hsa-miR-30e-3p, hsa-miR-372-3p, hsa-miR-518a-5p, hsa-miR-7-2-3p, hsa-miR-4298, hsa-miR-5694, hsa-miR-1252-3p, hsa-miR-5703, hsa-miR-7855-5p, hsa-miR-6758-5p, hsa-miR-650, hsa-miR-335-5p, hsa-miR-646,
hsa-miR-4498, hsa-miR-3670, hsa-miR-7-1-3p, hsa-miR-6828-5p, hsa-miR-3667-3p, hsa-miR-3913-5p, hsa-miR-1291, hsa-miR-5193, hsa-miR-1277-5p, hsa-miR-424-5p, hsa-miR-324-5p, hsa-miR-383-5p, hsa-miR-6849-3p, hsa-miR-507, hsa-miR-4784, hsa-miR-373-3p, hsa-miR-216a-3p, hsa-miR-24-3p, hsa-miR-410-3p, hsa-miR-374b-5p, hsa-miR-4497, hsa-miR-6766-5p, hsa-miR-126-3p, hsa-miR-203a-3p, hsa-miR-1251-3p,
hsa-miR-581, hsa-miR-34a-3p, hsa-miR-4448, hsa-miR-6165, hsa-miR-185-5p, hsa-miR-656-3p, hsa-miR-196a-5p, hsa-miR-4721, hsa-miR-6847-5p, hsa-miR-1293, hsa-miR-429, hsa-miR-27a-3p, hsa-miR-568, hsa-miR-29c-3p, hsa-miR-450b-5p, hsa-miR-335-3p, hsa-miR-4524b-5p, hsa-miR-4526, hsa-miR-590-3p
